# BICR6 UPPER AERODIGESTIVE TRACT TenPx08

Organism: Homo sapiens
Source: Enrichr library CCLE Proteomics 2020
Set type: proteins with high abundance in a cell line or tissue by mass spectrometry
Resource: https://portals.broadinstitute.org/ccle

Genes (351):
A2ML1, ABCA12, ABCA5, ABLIM3, ACE2, ACTR6, ADAMTSL4, ADM, AGPS, ALPG, ANKRD2, ANOS1, APOL2, ARHGEF12, ARL5B, ASTE1, ATAD1, ATP12A, ATP1A1, ATP1A3, ATP1A4, ATP1B3, ATRN, AURKAIP1, BAZ2A,
BBS1, BCKDK, BMPR2, BPIFB2, BRWD1, C2, C2CD3, C3, CCDC80, CD109, CDK5RAP1, CEPT1, CERS6, CES2, CHIC2, CLCN2, CLDN4, CLDN7, CLK4, CLN8, COLEC11, COX7B, CRAMP1, CRTAC1, CTDNEP1,
CYP7B1, DAPK2, DDX24, DDX28, DDX47, DDX51, DEF8, DHRS1, DMAC2L, DMKN, DNAJC19, DNAJC25, DOLK, DOLPP1, DPP10, DSG3, EARS2, ECSCR, ECSIT, EDEM2, EFR3A, EGFR, EIF2AK3, ELOVL7, ERAL1,
ERG28, ERGIC2, ESRRA, EZHIP, F7, FASTKD2, FASTKD4, FASTKD5, FBXO10, FBXO38, FGFR3, FMO3, FOXRED1, FRMPD1, GADD45GIP1, GCNT1, GFM1, GFM2, GGT5, GIMAP4, GLE1, GLS, GLUD1, GLYR1, GNAQ,
GOLGA7B, GTPBP6, GTPBP8, H2BC14, HACD2, hCG 1988162, HENMT1, HERPUD2, HLA-G, HMOX2, HOGA1, HPX, HSD11B2, HSD17B2, IGHMBP2, IL1R2, KCNB2, KDF1, KLB, L1TD1, LAMB3, LEMD3, LIPH, LPAR1, LPCAT4,
LRRC8A, LRRC8D, LRRIQ1, LY6D, LY6K, LYRM4, MAN1B1, MANBAL, MAOA, MAP3K21, MARVELD1, MARVELD3, MCU, MECR, MEST, METTL15, METTL17, METTL8, MFN2, MFSD11, MGAT1, MGME1, MICU2, MIPOL1, MISO1,
MPZL1, MRM1, MRPL11, MRPL14, MRPL15, MRPL16, MRPL17, MRPL19, MRPL2, MRPL20, MRPL22, MRPL27, MRPL28, MRPL3, MRPL30, MRPL32, MRPL33, MRPL35, MRPL37, MRPL4, MRPL47, MRPL51, MRPS12, MRPS15, MRPS16,
MRPS17, MRPS2, MRPS21, MRPS27, MRPS30, MRPS34, MRPS7, MRPS9, MRRF, MSL3, MSLN, MT-CYB, MT-ND1, MUC4, MYH6, MYLK3, MYO1B, NABP1, NAT10, NDUFA12, NDUFA6, NDUFA9, NDUFB4, NDUFB5, NFS1,
NIP7, NIPAL3, NKX2-5, NOA1, NOL10, NOL8, NOP2, NOX5, NR3C2, NSDHL, NSMF, NTN1, NUDT19, OMA1, OPA1, OSBPL8, PADI3, PAMR1, PAQR7, PAX9, PBRM1, PCDH9, PELP1, PER1, PHF2,
PIGL, PITPNM3, PIWIL2, PKP3, PLOD2, PMPCA, POLR2A, POM121C, PPDPF, PPP2R3A, PRKG2, PRORP, PSCA, PTGES2, PTGS1, PTPMT1, PTPRU, RAB14, RAB21, RAB7B, REEP3, REEP5, REXO4, RHOG, RIMS1,
RMP64, ROMO1, RPL7L1, SACK1A, SACK1F, SBSN, SCNN1A, SCNN1B, SDHC, SDR16C5, SELENOT, SENP3, SERPINB13, SERPINF1, SGPP1, SLC10A7, SLC12A6, SLC25A18, SLC25A28, SLC25A3, SLC29A3, SLC33A1, SLC35A2, SLC35A5, SLC39A4,
SLC43A3, SLC44A1, SLC4A8, SLC6A11, SLC6A8, SLC7A6, SLC9A1, SMARCA4, SMARCD2, SMDT1, SMIM12, SNAPC3, SOD2, SPOCK2, SPPL3, SPTLC1, SPTY2D1, SRCAP, STK31, SUN2, SUV39H2, SYCE1, SYS1, TEAD1, TEAD2,
TEFM, TEX9, TFB1M, TFR2, TIGD2, TLR2, TMEM134, TMEM222, TMEM258, TMEM259, TMEM267, TMEM35A, TMEM38B, TMEM40, TMEM41A, TMPRSS11E, TMT1A, TMX2, TOR1B, TPCN2, TRAP1, TRIM63, TUBA4A, TXNL4B, TYRP1,
UFSP2, ULK1, UPK3BL1, UQCC1, UQCRQ, URB1, URB2, VILL, VSIG10, VSIR, WHRN, ZBTB11, ZBTB43, ZC3H3, ZDHHC13, ZDHHC3, ZDHHC4, ZNF114, ZNF276, ZNF407, ZNF423, ZNF595, ZNF66, ZNF724, ZSCAN20,
ZSWIM3
